Phenotype: Reduced total natural killer cell count
Species: Homo sapiens
Database: Human Phenotype Ontology gene annotations
Description: The absolute count of natural killer cells in the blood, per microlitre, is below the lower limit of normal.
Identifier: HP:0040218
Synonyms: Reduced natural killer cell number; Reduced NK cell number
Parent terms: is a Abnormal total natural killer cell count

Genes with this phenotype in their diseases (39):
- AK2 (adenylate kinase 2): reticular dysgenesis (OMIM:267500, 12/12)
- AP3B1 (adaptor related protein complex 3 subunit beta 1): Hermansky-Pudlak syndrome 2 (OMIM:608233, 2/2)
- B2M (beta-2-microglobulin): hypoproteinemia, hypercatabolic (OMIM:241600, 1/2)
- CD40LG (CD40 ligand): hyper-IgM syndrome type 1 (OMIM:308230, 1/1)
- CD70 (CD70 molecule): severe combined immunodeficiency due to CD70 deficiency (OMIM:618261, 1/1)
- COPG1 (coat protein complex I subunit gamma 1): immunodeficiency 128 (OMIM:620983, 3/5)
- COPZ1 (coat protein complex I subunit zeta 1): severe congenital neutropenia 12 (OMIM:621439, 1/2)
- DCLRE1B (DNA cross-link repair 1B): dyskeratosis congenita, autosomal recessive 8 (OMIM:620133, 3/3)
- DNMT3B (DNA methyltransferase 3 beta): immunodeficiency-centromeric instability-facial anomalies syndrome 1 (OMIM:242860)
- DOCK8 (dedicator of cytokinesis 8): combined immunodeficiency due to DOCK8 deficiency (OMIM:243700, 6/10)
- ELF4 (E74 like ETS transcription factor 4): autoinflammatory syndrome, familial, X-linked, Behcet-like 2 (OMIM:301074, 1/1)
- FCGR3A (Fc gamma receptor IIIa): autosomal recessive primary immunodeficiency with defective spontaneous natural killer cell cytotoxicity (OMIM:615707, 1/2)
- GATA2 (GATA binding protein 2): monocytopenia with susceptibility to infections (OMIM:614172, 1/1)
- IKBKB (inhibitor of nuclear factor kappa B kinase subunit beta): severe combined immunodeficiency due to IKK2 deficiency (OMIM:615592, 3/4)
- IKZF2 (IKAROS family zinc finger 2): immunodysregulation with variable immunodeficiency and autoimmunity (OMIM:621233, 1/1)
- IL2RG (interleukin 2 receptor subunit gamma): T-B+NK- severe combined immunodeficiency due to gamma chain deficiency (ORPHA:276, very frequent)
- IL6ST (interleukin 6 cytokine family signal transducer): hyper-IgE recurrent infection syndrome 4A, autosomal dominant (OMIM:619752, 2/12)
- IRF1 (interferon regulatory factor 1): immunodeficiency 117 (OMIM:620668, 2/2)
- ITPR3 (inositol 1,4,5-trisphosphate receptor type 3): immunodeficiency 133 (OMIM:621254, 1/1)
- KNSTRN (kinetochore localized astrin (SPAG5) binding protein): Combined immunodeficiency with facio-oculo-skeletal anomalies (ORPHA:221139, frequent)
- MAP3K14 (mitogen-activated protein kinase kinase kinase 14): immunodeficiency 112 (OMIM:620449, 2/3)
- MCM10 (minichromosome maintenance 10 replication initiation factor): immunodeficiency 80 with or without congenital cardiomyopathy (OMIM:619313, 1/1)
- MCM4 (minichromosome maintenance complex component 4): primary immunodeficiency with natural-killer cell deficiency and adrenal insufficiency (OMIM:609981, 6/6)
- NHEJ1 (non-homologous end joining factor 1): Cernunnos-XLF deficiency (OMIM:611291, 2/9)
- NLRC4 (NLR family CARD domain containing 4): periodic fever-infantile enterocolitis-autoinflammatory syndrome (OMIM:616050, 2/3)
- PGM3 (phosphoglucomutase 3): PGM3-CDG (ORPHA:443811, occasional)
- PIK3CD (phosphatidylinositol-4,5-bisphosphate 3-kinase catalytic subunit delta): Combined immunodeficiency with facio-oculo-skeletal anomalies (ORPHA:221139, frequent)
- PIK3CG (phosphatidylinositol-4,5-bisphosphate 3-kinase catalytic subunit gamma): immunodeficiency 97 with autoinflammation (OMIM:619802, 1/1)
- PIK3R1 (phosphoinositide-3-kinase regulatory subunit 1): agammaglobulinemia 7, autosomal recessive (OMIM:615214, 1/1)
- POLD1 (DNA polymerase delta 1, catalytic subunit): immunodeficiency 120 (OMIM:620836, 1/1)
- POLD3 (DNA polymerase delta 3, accessory subunit): immunodeficiency 122 (OMIM:620869, 1/2)
- PSMB9 (proteasome 20S subunit beta 9): proteasome-associated autoinflammatory syndrome 6 (OMIM:620796, 1/2)
- PTPRC (protein tyrosine phosphatase receptor type C): immunodeficiency 105 (OMIM:619924, 1/1)
- RIPK1 (receptor interacting serine/threonine kinase 1): immunodeficiency 57 (OMIM:618108, 3/4)
- SASH3 (SAM and SH3 domain containing 3): immunodeficiency 102 (OMIM:301082, 4/4)
- SYK (spleen associated tyrosine kinase): immunodeficiency 82 with systemic inflammation (OMIM:619381, 2/6)
- TOM1 (target of myb1 membrane trafficking protein): immunodeficiency 85 and autoimmunity (OMIM:619510, 2/2)
- TOP2B (DNA topoisomerase II beta): B-cell immunodeficiency, distal limb anomalies, and urogenital malformations (OMIM:609296, 2/4)
- XIAP (X-linked inhibitor of apoptosis): X-linked lymphoproliferative disease due to XIAP deficiency (ORPHA:538934, occasional)

Genes in whose patients this phenotype was looked for and not seen (1):
- CD3E (CD3 epsilon subunit of T-cell receptor complex): immunodeficiency 18 (OMIM:615615, 0/2)
